microRNA set: negative regulation of the force of heart contraction by chemical signal (GO:0003108)
Species: Homo sapiens
Database: miEAA, GO Annotations indirect mature

microRNAs (77):
- hsa-miR-23b-3p
- hsa-miR-1297
- hsa-miR-548d-3p
- hsa-miR-338-3p
- hsa-miR-548c-3p
- hsa-miR-181b-5p
- hsa-miR-1827
- hsa-miR-7847-3p
- hsa-miR-548ae-3p
- hsa-miR-340-5p
- hsa-miR-548aq-3p
- hsa-miR-4711-5p
- hsa-miR-4676-5p
- hsa-miR-211-3p
- hsa-miR-3612
- hsa-miR-194-3p
- hsa-miR-575
- hsa-miR-548ac
- hsa-miR-642a-3p
- hsa-miR-4742-5p
- hsa-miR-4441
- hsa-miR-5685
- hsa-miR-5190
- hsa-miR-642b-3p
- hsa-miR-3163
- hsa-miR-335-3p
- hsa-miR-26b-5p
- hsa-miR-181a-5p
- hsa-miR-548am-3p
- hsa-miR-6733-3p
- hsa-miR-9500
- hsa-miR-4639-3p
- hsa-miR-181c-5p
- hsa-miR-4514
- hsa-miR-6776-5p
- hsa-miR-23c
- hsa-miR-3912-3p
- hsa-miR-4795-5p
- hsa-miR-1233-5p
- hsa-miR-6778-5p
- hsa-miR-26a-5p
- hsa-miR-6715b-5p
- hsa-miR-548aj-3p
- hsa-miR-6739-5p
- hsa-miR-4443
- hsa-miR-650
- hsa-miR-23a-3p
- hsa-miR-6733-5p
- hsa-miR-767-5p
- hsa-miR-4262
- hsa-miR-548bb-3p
- hsa-miR-548z
- hsa-miR-548h-3p
- hsa-miR-548ah-3p
- hsa-miR-4465
- hsa-miR-3153
- hsa-miR-181d-5p
- hsa-miR-769-5p
- hsa-miR-6794-3p
- hsa-miR-3613-3p
- hsa-miR-593-5p
- hsa-miR-130a-5p
- hsa-miR-4270
- hsa-miR-4692
- hsa-miR-4668-5p
- hsa-miR-548j-3p
- hsa-miR-548x-3p
- hsa-miR-4668-3p
- hsa-miR-4269
- hsa-miR-4690-3p
- hsa-miR-6754-5p
- hsa-miR-6499-3p
- hsa-miR-302b-5p
- hsa-miR-500b-3p
- hsa-miR-153-5p
- hsa-miR-127-3p
- hsa-miR-302d-5p
